Organism: Mus musculus (genes given as human orthologs)
Source: Harmonizome dataset MPO Gene-Phenotype Associations
Set type: phenotype
Association: gene-phenotype associations from phenotyping studies of knockout mice
Measurement: association by various assays depending on phenotype

Genes (155):
ADAMTS2, ALKBH1, AMER1, ARID5B, BMP4, BMP5, BMP6, BMP7, BMPR1B, BMPR2, BPNT2, BRCA2, CACNA1S, CBFB, CBX2, CCN2, CDKN1C, CHUK, COL27A1, CPAP, CPLANE1, CREBBP, CSRNP1, DCHS1, DEAF1,
DERL2, DLL3, DMRT2, DPPA4, DVL2, DVL3, EFEMP1, EFNB1, EN1, EYA1, FAT4, FGF9, FGFR1, FGFR2, FGFR3, FGFRL1, FLNA, FLNB, FOXC1, FRAS1, FST, FSTL1, FUZ, GDF11, GLCE,
GLI2, GLI3, GNAI3, GPC3, GRHL2, GSC, GSK3B, HOXA10, HOXA4, HOXA5, HOXB2, HOXB4, HOXB7, HOXB8, HOXB9, HOXC4, HOXC8, HOXC9, HOXD3, HOXD8, HS2ST1, HSPG2, IFT25, IFT27, IGF2,
IGF2R, INPP5E, IRF6, JARID2, KAT2A, KIF7, KMT2A, LASP1, LFNG, LMNA, LMO4, MAP3K4, MDFI, MEF2C, MEGF8, MKS1, MLLT3, MTF2, MYF5, MYF6, MYOG, NABP2, NSD2, NXN, PAX1,
PCGF2, PCSK5, PDGFRA, PDS5A, PDS5B, PGAP1, PHC1, PHC2, PHF14, PKDCC, PSEN1, PSIP1, PTCH1, PTHLH, RETREG3, RNF2, RPL38, RPS7, RUNX2, SCHIP1, SCMH1, SEMA3A, SGPL1, SH3PXD2B, SIK3,
SIX1, SMAD3, SMARCAD1, SMPD3, SOX11, SOX5, SOX6, SOX9, SP3, SSBP3, SULF1, SULF2, TAB1, TAPT1, TASP1, TCF15, TFAP2A, TGFB2, TGFBR3, TIPARP, TMEM107, TRAF4, TRPS1, TSHZ1, UNCX,
VANGL2, WDR19, ZBTB16, ZEB1, ZFAND5

Gene set: abnormal sternum morphology
any structural anomaly of the long flat bone of the chest that articulates with clavicle and first seven rib pairs; from rostral to caudal positions, the sternum consists of three parts: manubrium, body, and xiphoid process (Mammalian Phenotype Ontology, MP_0000157)
Link: http://www.informatics.jax.org/searches/Phat.cgi?id=MP:0000157
